# increased subcutaneous adipose tissue amount

Organism: Rattus norvegicus
Source: Rat Genome Database, Mammalian Phenotype annotations

increase in amount of adipose tissue beneath the skin

Genes whose perturbation gives this phenotype (2):
- Mc4r (melanocortin 4 receptor): PMID:21527895
- Cfb (complement factor B): PMID:28739975

Identifier: MP:0010934
Parent terms: is a abnormal subcutaneous adipose tissue amount
